# g-protein coupled chemoattractant receptor activity

Organism: Homo sapiens
Source: Harmonizome dataset GO Molecular Function Annotations 2015
Set type: molecular function

Combining with a chemoattractant and transmitting the signal across the membrane by activating an associated G-protein; promotes the exchange of GDP for GTP on the alpha subunit of a heterotrimeric G-protein complex. (Gene Ontology, GO_0001637)

Genes (26):
- ACKR2 (atypical chemokine receptor 2)
- ACKR3 (atypical chemokine receptor 3)
- ACKR4 (atypical chemokine receptor 4)
- CCR1 (C-C motif chemokine receptor 1)
- CCR10 (C-C motif chemokine receptor 10)
- CCR2 (C-C motif chemokine receptor 2)
- CCR3 (C-C motif chemokine receptor 3)
- CCR4 (C-C motif chemokine receptor 4)
- CCR5 (C-C motif chemokine receptor 5)
- CCR6 (C-C motif chemokine receptor 6)
- CCR7 (C-C motif chemokine receptor 7)
- CCR8 (C-C motif chemokine receptor 8)
- CCR9 (C-C motif chemokine receptor 9)
- CCRL2 (C-C motif chemokine receptor like 2)
- CMKLR1 (chemerin chemokine-like receptor 1)
- CX3CR1 (C-X3-C motif chemokine receptor 1)
- CXCR1 (C-X-C motif chemokine receptor 1)
- CXCR2 (C-X-C motif chemokine receptor 2)
- CXCR3 (C-X-C motif chemokine receptor 3)
- CXCR4 (C-X-C motif chemokine receptor 4)
- CXCR5 (C-X-C motif chemokine receptor 5)
- CXCR6 (C-X-C motif chemokine receptor 6)
- GPR17 (G protein-coupled receptor 17)
- GPR75 (G protein-coupled receptor 75)
- RGR (retinal G protein coupled receptor)
- XCR1 (X-C motif chemokine receptor 1)

Link: http://amigo.geneontology.org/amigo/term/GO:0001637
